Compound: PD139629
Species: Homo sapiens
Database: Probes & Drugs

Targets (4):
- F13A1 (coagulation factor XIII A chain): covalent; biochemical pActivity 6.39
- TGM3 (transglutaminase 3): covalent
- TGM2 (transglutaminase 2): covalent; biochemical pActivity 7.02
- TGM1 (transglutaminase 1): biochemical pActivity 5.44
